# sarcosine oxidase activity

Organism: Mus musculus
Source: Gene Ontology annotations
Aspect: molecular function
Evidence codes: IBA biological aspect of ancestor; IEA electronic annotation; ISO sequence orthology; ISS sequence or structural similarity

Catalysis of the reaction: H2O + O2 + sarcosine = formaldehyde + glycine + H2O2.

Genes annotated directly (1):
- Pipox (pipecolic acid oxidase): enables, IEA; IBA; ISO; ISS PMID:10642506

Identifier: GO:0008115
Parent terms: is a oxidoreductase activity, acting on the CH-NH group of donors, oxygen as acceptor
